# P00057 Wnt signaling pathway

Organism: Rattus norvegicus
Source: miEAA, miRWalk Pathways mature

microRNAs (13):
rno-let-7a-5p, rno-miR-15a-5p, rno-miR-16-5p, rno-miR-18a-5p, rno-miR-290, rno-miR-30a-5p, rno-miR-30b-5p, rno-miR-30c-5p, rno-miR-30d-5p, rno-miR-30e-5p, rno-miR-322-5p, rno-miR-34a-5p, rno-miR-499-5p
